Phenotype: hemoglobin biosynthetic process
Species: Danio rerio
Database: ZFIN single-gene phenotypes, by affected structure or process
Description: The chemical reactions and pathways resulting in the formation of hemoglobin, an oxygen carrying, conjugated protein containing four heme groups and globin.
Identifier: GO:0042541
Synonyms: haemoglobin biosynthesis; haemoglobin biosynthetic process; hemoglobin anabolism; hemoglobin biosynthesis; hemoglobin formation; hemoglobin synthesis
Parent terms: is a macromolecule biosynthetic process; is a hemoglobin metabolic process
Aspect: biological process

Genes whose perturbation gives this phenotype (18):
- tfpi2 (tissue factor pathway inhibitor 2): (disrupted) WT + MO1-tfpi2 ZDB-PUB-141217-21
- lpar2a (lysophosphatidic acid receptor 2a): (increased occurrence) WT + MO1-lpar2a ZDB-PUB-160601-1
- slc4a1a (solute carrier family 4 member 1a (Diego blood group)): (disrupted) slc4a1a<tr217/tr217> ZDB-PUB-970210-27
- slc40a1 (solute carrier family 40 member 1): (decreased occurrence) slc40a1<tp85c/tp85c> ZDB-PUB-160519-28; (disrupted) slc40a1<tp85c/tp85c> ZDB-PUB-970210-27; (disrupted) slc40a1<tp85c/tp85c> ZDB-PUB-000309-34
- trim33 (tripartite motif containing 33): (disrupted) trim33<tb222b/tb222b> ZDB-PUB-970210-27
- tfr1a (transferrin receptor 1a): (disrupted) tfr1a<tu25f/tu25f> ZDB-PUB-970210-27; (disrupted) tfr1a<t25302/t25302> (TU) ZDB-PUB-041130-10; (disrupted) WT + MO2-tfr1a ZDB-PUB-041130-10; 1 more
- klf17 (KLF transcription factor 17): (disrupted) WT + MO2-klf17 ZDB-PUB-070827-15
- glrx5 (glutaredoxin 5 homolog (S. cerevisiae)): (disrupted) glrx5<t22802/t22802> ZDB-PUB-050825-2; (disrupted) WT + MO1-glrx5 ZDB-PUB-050825-2; (disrupted) WT + MO2-glrx5 ZDB-PUB-050825-2
- epoa (erythropoietin a): (decreased occurrence) epoa<szy8/szy8> ZDB-PUB-240308-1
- alas2 (5'-aminolevulinate synthase 2): (disrupted) alas2<ty121/ty121> ZDB-PUB-970210-27
- bdh2 (3-hydroxybutyrate dehydrogenase 2): (disrupted) WT + MO2-bdh2 ZDB-PUB-100621-25; (decreased occurrence) WT + MO1-bdh2 ZDB-PUB-160302-7; (disrupted) WT + MO1-bdh2 ZDB-PUB-100621-25
- tmprss6 (transmembrane serine protease 6): (disrupted) WT + MO1-tmprss6 ZDB-PUB-081105-8
- rpl11 (ribosomal protein L11): (decreased process quality) rpl11<hi3820bTg/hi3820bTg> ZDB-PUB-140728-17
- rps19 (ribosomal protein S19): (decreased process quality) rps19<zf556/zf556> ZDB-PUB-140728-17
- zin: (disrupted) zin<te207/+> ZDB-PUB-970210-27; (disrupted) zin<te207/te207> ZDB-PUB-970210-27
- tal1 (T-cell acute lymphocytic leukemia 1): (disrupted) WT + MO7-tal1 ZDB-PUB-070504-27; (disrupted) WT + MO8-tal1 ZDB-PUB-070504-27
- vap (vascular associated protein): (disrupted) y1Tg + MO1-vap ZDB-PUB-120419-1; (disrupted) y1Tg + MO2-vap ZDB-PUB-120419-1
- lpar3 (lysophosphatidic acid receptor 3): (decreased occurrence) WT + MO2-lpar3 ZDB-PUB-160601-1
